enteric nervous system development
Mus musculus, Gene Ontology annotations

The process whose specific outcome is the progression of the enteric nervous system over time, from its formation to the mature structure. The enteric nervous system is composed of two ganglionated neural plexuses in the gut wall which form one of the three major divisions of the autonomic nervous system. The enteric nervous system innervates the gastrointestinal tract, the pancreas, and the gallbladder. It contains sensory neurons, interneurons, and motor neurons. Thus the circuitry can autonomously sense the tension and the chemical environment in the gut and regulate blood vessel tone, motility, secretions, and fluid transport. The system is itself governed by the central nervous system and receives both parasympathetic and sympathetic innervation.

Identifier: GO:0048484
Parent terms: is a system development; is a animal gross anatomical part developmental process; part of autonomic nervous system development
Aspect: biological process
Evidence codes: IBA biological aspect of ancestor; IDA direct assay; IEA electronic annotation; IMP mutant phenotype; TAS traceable author statement

Genes annotated directly (16):
- Ntf3 (neurotrophin 3): acts upstream of or within, IMP (results in development of esophagus) PMID:15497153
- Sox10 (SRY (sex determining region Y)-box 10): acts upstream of or within, IMP PMID:16790476; IMP (results in development of colon) PMID:6512238 | involved in, IMP PMID:15572147; IBA
- Ret (ret proto-oncogene): acts upstream of or within, IMP PMID:9834195
- Ednrb (endothelin receptor type B): involved in, IDA PMID:10021336; IEA
- Phactr4 (phosphatase and actin regulator 4): involved in, IMP PMID:22215812
- Slc6a4 (solute carrier family 6 (neurotransmitter transporter, serotonin), member 4): involved in, IMP PMID:27111230
- Phox2b (paired-like homeobox 2b): involved in, IMP PMID:10360575; IBA; IEA
- Fn1 (fibronectin 1): involved in, IEA
- Sox8 (SRY (sex determining region Y)-box 8): involved in, IMP PMID:15572147; IBA
- Hlx (H2.0-like homeobox): acts upstream of or within, IMP (results in development of midgut) PMID:16854219
- Ednra (endothelin receptor type A): involved in, IEA
- Ascl1 (achaete-scute family bHLH transcription factor 1): involved in, TAS PMID:10360575
- Gfap (glial fibrillary acidic protein): involved in, IEA
- Kif26a (kinesin family member 26A): involved in, IMP PMID:19914172
- Gdnf (glial cell line derived neurotrophic factor): involved in, IMP PMID:8657306; IDA PMID:8657308
- Tlx2 (T cell leukemia, homeobox 2): acts upstream of or within, IMP (results in development of enteric ganglion) PMID:9259577
